Organism: Danio rerio
Source: Gene Ontology annotations
Aspect: biological process
Evidence codes: IBA biological aspect of ancestor

Genes annotated directly (2):
- pargl (poly (ADP-ribose) glycohydrolase, like): involved in, IBA
- parga (poly (ADP-ribose) glycohydrolase a): involved in, IBA

GO term: ATP generation from poly-ADP-D-ribose
The process of generating ATP in the nucleus from poly-ADP-D-ribose. Nuclear ATP generation is required for extensive chromatin remodeling events that are energy-consuming.
Identifier: GO:1990966
Parent terms: is a macromolecule metabolic process; is a ATP metabolic process
